Phenotype: abnormal cardiac myocyte morphology
Species: Xenopus laevis
Database: Xenbase phenotype annotations
Description: Any unspecified morphological anomaly of the cardiac myocyte, such as, for example, abnormal shape or colour.
Identifier: XPO:0102227
Synonyms: abnormal morphology of cardiac myocyte

Genes whose perturbation gives this phenotype (2):
- adprhl1.S (ADP-ribosylhydrolase like 1 S homeolog): CRISPR PMID:32726316; morpholino injection PMID:32726316
- adprhl1.L (ADP-ribosylhydrolase like 1 L homeolog): CRISPR PMID:32726316; morpholino injection PMID:32726316
